Organism: Homo sapiens
Source: miEAA, GO Annotations indirect mature

microRNAs (41):
- hsa-miR-101-3p
- hsa-miR-124-3p
- hsa-miR-143-3p
- hsa-miR-148a-3p
- hsa-miR-18a-3p
- hsa-miR-193b-3p
- hsa-miR-194-5p
- hsa-miR-200b-3p
- hsa-miR-200c-3p
- hsa-miR-2116-3p
- hsa-miR-2276-3p
- hsa-miR-26a-5p
- hsa-miR-29a-3p
- hsa-miR-29b-3p
- hsa-miR-29c-3p
- hsa-miR-29c-5p
- hsa-miR-328-5p
- hsa-miR-335-5p
- hsa-miR-340-5p
- hsa-miR-3689d
- hsa-miR-369-5p
- hsa-miR-375-3p
- hsa-miR-4528
- hsa-miR-4708-3p
- hsa-miR-4722-3p
- hsa-miR-506-3p
- hsa-miR-539-5p
- hsa-miR-6508-3p
- hsa-miR-660-3p
- hsa-miR-6727-3p
- hsa-miR-6729-3p
- hsa-miR-6747-3p
- hsa-miR-6762-5p
- hsa-miR-6845-5p
- hsa-miR-6846-3p
- hsa-miR-6851-5p
- hsa-miR-6859-3p
- hsa-miR-6885-5p
- hsa-miR-6887-3p
- hsa-miR-7152-5p
- hsa-miR-93-5p

microRNA set: C-5 methylation of cytosine (GO:0090116)
